Compound: [3H]alphabeta-meATP
Species: Homo sapiens
Database: Probes & Drugs

Targets (6):
- P2RX2 (purinergic receptor P2X 2): cellular pActivity 4.0
- FFP: biochemical pActivity 4.25
- P2RX1 (purinergic receptor P2X 1): agonist; biochemical pActivity 6.7
- ENPP1 (ectonucleotide pyrophosphatase/phosphodiesterase 1): biochemical pActivity 5.3; cellular pActivity 4.99
- P2RX3 (purinergic receptor P2X 3): agonist; biochemical pActivity 6.13
- P2RX4 (purinergic receptor P2X 4): agonist, partial agonist; biochemical pActivity 4.7; cellular pActivity 4.48
